retinitis pigmentosa 76
Rattus norvegicus, Rat Genome Database disease ontology annotations

A retinitis pigmentosa that has material basis in homozygous or compound heterozygous mutation in the POMGNT1 gene on chromosome 1p34.

Identifier: DOID:0061103
Synonyms: RP76
Parent terms: is a autosomal recessive disease; is a retinitis pigmentosa
Evidence codes: ISO sequence orthology

Genes annotated directly (1):
- Pomgnt1 (protein O-linked mannose N-acetylglucosaminyltransferase 1 (beta 1,2-)): ISO from OMIM; ISO from ClinVar PMID:25741868
